FAT3
Homo sapiens, miEAA, NPInter mature

microRNAs (6):
- hsa-miR-592
- hsa-miR-297
- hsa-miR-1257
- hsa-miR-448
- hsa-miR-4289
- hsa-miR-153-3p
